Gene list: Glomerulonephritis
Species: Homo sapiens
Database: Harmonizome dataset DisGeNET Gene-Disease Associations
Description: A nephritis that causes inflammation of the glomeruli located_in kidney. (Human Disease Ontology, DOID_2921)
Link: https://www.disgenet.org/browser/0/1/0/C0017658
Set type: disease
Association: gene-disease associations curated from genetic association studies
Measurement: genetic association by data aggregation from genome-wide association and other genetic association studies

Genes (377):
P2RY2, CYBB, MMP2, MYH9, IL1RN, CD40LG, NOS3, MMRN1, CASP1, CASP10, ZMYM2, FOXP2, EXOSC3, FAH, GREM1, IFNA2, BRD2, IL1B, SYK, SELL, CCL4, MPO, RNLS, TNFSF13, SF3B6,
ITGA3, NGF, STAT4, IRF5, IL18, CD81, MTSS2, CYP2B6, C3AR1, MS4A1, PLEC, RPS27A, SMUG1, MDH2, CDK2AP2, TRIM21, LTBP1, ERBB2, CCL2, ERN1, CLCN5, RPP14, HSP90B1, FH, CD274,
CCN3, CCL22, TNFRSF11B, MMP9, FGF23, SELE, VIM, GJA5, HHAT, C5AR1, TLR9, IL17A, IKZF3, COL3A1, CCL13, FHL1, CRP, PADI4, WDR19, CAST, ACE, SLC33A1, CABIN1, REN, CCN2,
MSN, KIF1B, CIC, RNPC3, EGLN3, HPSE, TGFB1I1, C6, TLR4, NR2E3, TGFBR2, PCNA, ATN1, COL4A5, KHSRP, FOXP3, LAYN, TGM2, OTUB1, DCN, ABCB1, GLP1R, NTS, USP2, TLR5,
MEFV, SMAD3, FCGR3A, IL1A, LTC4S, MYL9, PAGR1, ABCA1, YWHAZ, CST3, COL18A1, JUNB, APOL1, PDE5A, CR1, CD59, CD276, CNN1, IFNG, THEMIS2, CCL5, ACR, ACTN4, EGF, CXCL8,
ITGAM, HAVCR1, MIP, FCGR3B, POC5, CXCR3, TP53RK, SPP1, SERPINE1, S100A8, TNIP1, THBD, IFNA1, ATM, LMX1B, SELP, TGFB1, RUNX1, CD40, JUN, ELP1, FASLG, TNFRSF6B, PDGFRB, ABCD1,
SLC5A2, FOXD1, ITGB2, NTRK1, CNDP1, NPHS2, CXCL10, MMP1, CFD, UCHL1, DDIT3, UMOD, SERPING1, RBM45, FOS, IRAK4, TNF, SDHA, PKN1, SDHB, OSGEP, MAP3K7, LAMTOR2, HMGB1, PTAFR,
MMP12, SERPINB3, ICAM1, APOE, CX3CR1, ANKRD1, STAT3, TBXAS1, CADM1, CD48, IL4, TAAR5, RGS2, PRF1, IKZF1, PON1, SPG7, ANXA5, PLB1, STAT1, AXL, IL2RA, EIF1, SLC25A11, PRTN3,
CCR6, BAP1, HSPA5, CCL1, CD46, ATR, AKR1B1, AIF1, COQ2, DLST, TNFRSF1B, KIT, AHCY, C1GALT1, CD38, CDKN2A, FCAR, MYD88, TLR7, KITLG, SDHC, THY1, DTL, PLEKHA7, FN1,
PLA2R1, IL2, LOC102723407, CXCL9, CD28, ITGA8, CSF3, SCGB1A1, CXCL1, VEGFA, POMC, TCF3, CD74, SERPINA1, SRR, IL10, DGKE, CERT1, DHX40, IKBKG, MMP11, FCGR2A, EPHX2, RARA, IL22,
CXCR4, HRAS, UBC, LOX, FLII, IL6, VHL, COL4A3, TLR3, GALNS, S100A10, PRKCA, ITGA2, DNASE1, IL17RA, GDNF, NEUROG1, EMB, SLAMF1, ACKR2, MMP3, MIF, HLA-A, RET, CD79A,
RHOV, BCL2, P2RX7, ELANE, BECN1, ITGB1, ALOX15, MASP1, CFHR5, CP, FOSB, PDGFD, ETV6, TLR1, GAS6, WT1, SMAD1, PLG, MUC1, APCS, IL2RB, DES, HGF, CCL3, IKBKB,
RASGRP1, ITGB4, JUND, CHP1, ADM, CFI, PRKCD, FAS, PPARG, IFNA13, PSIP1, ALB, GAST, TPRKB, ESR1, ITGB3, S100A9, CCR4, ALOX5AP, SNRPA, PPARA, MAX, DNAJB9, C9, AGTR1,
PDGFC, FBN1, CUX1, SH2D1A, SUB1, TFRC, PAMR1, TNFRSF17, HCLS1, PLAAT4, C4A, SPHK1, CX3CL1, TIMP1, ANP32B, SDHAF2, IL13, FLI1, ADAM10, AGT, MAP2K7, TAGLN, ART1, BRAF, PDGFB,
CTLA4, SIGLEC7, TMEM127, IGK, CD163, C3, LOC102724971, CFH, HLA-DRB1, MAPK1, CCL7, VCAM1, HLA-DQB1, AGTR2, IGF1, NPHS1, NLRP3, PLA2G1B, ISG20, NEO1, SDHD, LAGE3, DDR1, ALOX5, SLC5A1,
PER2, HBEGF
